Transcription factor: Foxa2 (forkhead box A2)
Species: Mus musculus
Database: TransmiR v3, ChIP-seq

Level 1: binding at a predicted promoter (248):
mmu-let-7a-2, mmu-let-7k, mmu-mir-100, mmu-mir-101a, mmu-mir-101c, mmu-mir-103-1, mmu-mir-106a, mmu-mir-106b, mmu-mir-10b, mmu-mir-1199, mmu-mir-12179, mmu-mir-12180, mmu-mir-12181, mmu-mir-12182, mmu-mir-12184, mmu-mir-12185, mmu-mir-12187, mmu-mir-12188, mmu-mir-12190, mmu-mir-12191, mmu-mir-12193, mmu-mir-12194, mmu-mir-12195, mmu-mir-12196, mmu-mir-12197,
mmu-mir-12198, mmu-mir-12201, mmu-mir-12203, mmu-mir-12206, mmu-mir-1224, mmu-mir-124b, mmu-mir-125b-1, mmu-mir-126a, mmu-mir-128-1, mmu-mir-129-2, mmu-mir-129b, mmu-mir-130c, mmu-mir-132, mmu-mir-133a-1, mmu-mir-133c, mmu-mir-135b, mmu-mir-138-2, mmu-mir-145b, mmu-mir-146a, mmu-mir-152, mmu-mir-153, mmu-mir-1668, mmu-mir-1843a, mmu-mir-187, mmu-mir-1893,
mmu-mir-1895, mmu-mir-18b, mmu-mir-1927, mmu-mir-1930, mmu-mir-1931, mmu-mir-1933, mmu-mir-1934, mmu-mir-194-1, mmu-mir-1941, mmu-mir-1942, mmu-mir-1945, mmu-mir-1946b, mmu-mir-1948, mmu-mir-1955, mmu-mir-1961, mmu-mir-1962, mmu-mir-1966, mmu-mir-1967, mmu-mir-1970b, mmu-mir-1970c, mmu-mir-19b-2, mmu-mir-1a-2, mmu-mir-204, mmu-mir-205, mmu-mir-208b,
mmu-mir-20b, mmu-mir-212, mmu-mir-215, mmu-mir-21a, mmu-mir-21c, mmu-mir-23b, mmu-mir-24-1, mmu-mir-25, mmu-mir-26a-1, mmu-mir-26b, mmu-mir-27b, mmu-mir-2861, mmu-mir-28a, mmu-mir-29a, mmu-mir-29b-1, mmu-mir-300, mmu-mir-3058, mmu-mir-3059, mmu-mir-3061, mmu-mir-3073b, mmu-mir-3075, mmu-mir-3086, mmu-mir-3089, mmu-mir-3095, mmu-mir-3100,
mmu-mir-3109, mmu-mir-32, mmu-mir-322, mmu-mir-326, mmu-mir-330, mmu-mir-331, mmu-mir-338, mmu-mir-339, mmu-mir-343, mmu-mir-344i, mmu-mir-3471-1, mmu-mir-3472, mmu-mir-3473c, mmu-mir-3473f, mmu-mir-34a, mmu-mir-350, mmu-mir-351, mmu-mir-363, mmu-mir-376a, mmu-mir-376b, mmu-mir-376c, mmu-mir-378c, mmu-mir-3960, mmu-mir-3965, mmu-mir-3966,
mmu-mir-467h, mmu-mir-484, mmu-mir-486a, mmu-mir-497b, mmu-mir-503, mmu-mir-505, mmu-mir-5099, mmu-mir-5101, mmu-mir-5103, mmu-mir-5104b, mmu-mir-5106, mmu-mir-5112, mmu-mir-5119, mmu-mir-5135, mmu-mir-5615-1, mmu-mir-5616, mmu-mir-5627, mmu-mir-5710, mmu-mir-599, mmu-mir-6236, mmu-mir-6335, mmu-mir-6338, mmu-mir-6345, mmu-mir-6349, mmu-mir-6361,
mmu-mir-6362, mmu-mir-6369, mmu-mir-6370, mmu-mir-6374, mmu-mir-6385, mmu-mir-6386, mmu-mir-6390, mmu-mir-6391, mmu-mir-6398, mmu-mir-6403, mmu-mir-6405, mmu-mir-6413, mmu-mir-6416, mmu-mir-6419, mmu-mir-6538, mmu-mir-654, mmu-mir-6540, mmu-mir-6546, mmu-mir-667, mmu-mir-670, mmu-mir-6769b, mmu-mir-681, mmu-mir-688, mmu-mir-6896, mmu-mir-6897,
mmu-mir-6898, mmu-mir-6902, mmu-mir-6919, mmu-mir-6921, mmu-mir-6922, mmu-mir-6926, mmu-mir-6930, mmu-mir-6934, mmu-mir-6937, mmu-mir-6939, mmu-mir-6948, mmu-mir-695, mmu-mir-6956, mmu-mir-6968, mmu-mir-6974, mmu-mir-6981, mmu-mir-6982, mmu-mir-6986, mmu-mir-6997, mmu-mir-6999, mmu-mir-700, mmu-mir-7004, mmu-mir-7006, mmu-mir-7018, mmu-mir-7021,
mmu-mir-7030, mmu-mir-7032, mmu-mir-7044, mmu-mir-7049, mmu-mir-7060, mmu-mir-7062, mmu-mir-7077, mmu-mir-7078, mmu-mir-7083, mmu-mir-7085, mmu-mir-7088, mmu-mir-7118, mmu-mir-7212, mmu-mir-7220, mmu-mir-7223, mmu-mir-7224, mmu-mir-7227, mmu-mir-7237, mmu-mir-7240, mmu-mir-7578, mmu-mir-759, mmu-mir-7653, mmu-mir-7655, mmu-mir-7657, mmu-mir-7666,
mmu-mir-7669, mmu-mir-7673, mmu-mir-7681, mmu-mir-7684, mmu-mir-7685, mmu-mir-7688, mmu-mir-7689, mmu-mir-8095, mmu-mir-8104, mmu-mir-8105, mmu-mir-8112, mmu-mir-8114, mmu-mir-8115, mmu-mir-8120, mmu-mir-873a, mmu-mir-875, mmu-mir-876, mmu-mir-879, mmu-mir-92a-2, mmu-mir-93, mmu-mir-9718, mmu-mir-9768, mmu-mir-9b-2

Level 2: binding at a promoter supported by high-throughput data (201):
mmu-mir-652, mmu-mir-6901, mmu-mir-1839, mmu-mir-684-1, mmu-mir-1964, mmu-mir-7017, mmu-mir-193a, mmu-mir-6970, mmu-mir-207, mmu-mir-7665, mmu-mir-5133, mmu-mir-1981, mmu-mir-7036b, mmu-mir-1191a, mmu-mir-6907, mmu-mir-3971, mmu-mir-6925, mmu-mir-6979, mmu-mir-7024, mmu-mir-7001, mmu-mir-6946, mmu-mir-7084, mmu-mir-7031, mmu-mir-1929, mmu-mir-344e,
mmu-mir-7680, mmu-mir-22, mmu-mir-7051, mmu-mir-7674, mmu-mir-3084-1, mmu-mir-6904, mmu-mir-30c-2, mmu-mir-7070, mmu-mir-6418, mmu-mir-704, mmu-mir-7075, mmu-mir-6929, mmu-mir-7115, mmu-mir-6952, mmu-mir-1950, mmu-mir-7236, mmu-mir-3101, mmu-mir-30d, mmu-mir-7068, mmu-mir-7061, mmu-mir-693, mmu-mir-7682, mmu-mir-6988, mmu-mir-219b, mmu-mir-3062,
mmu-mir-30c-1, mmu-mir-6947, mmu-mir-6916, mmu-mir-1968, mmu-mir-6900, mmu-mir-7663, mmu-mir-6984, mmu-mir-6990, mmu-mir-320, mmu-mir-7037, mmu-mir-218-1, mmu-mir-6960, mmu-mir-6967-2, mmu-mir-16-2, mmu-mir-686, mmu-mir-3082, mmu-mir-29c, mmu-mir-7069, mmu-mir-5122, mmu-mir-7087, mmu-mir-6992, mmu-mir-6392, mmu-mir-92b, mmu-mir-186, mmu-mir-181a-1,
mmu-mir-344g, mmu-mir-7020, mmu-mir-5113, mmu-let-7g, mmu-mir-8102, mmu-mir-8097, mmu-mir-719, mmu-mir-344-1, mmu-mir-1951, mmu-mir-6958, mmu-mir-210, mmu-mir-6899, mmu-mir-6539, mmu-mir-5134, mmu-mir-3473e, mmu-mir-7071, mmu-mir-324, mmu-mir-3473g, mmu-mir-345, mmu-mir-6407, mmu-mir-6966, mmu-mir-5124a, mmu-mir-6987, mmu-mir-1249, mmu-mir-7003,
mmu-mir-148a, mmu-mir-7009, mmu-mir-7661, mmu-mir-8090, mmu-mir-6913, mmu-mir-615, mmu-mir-7064, mmu-mir-7650, mmu-mir-423, mmu-mir-344d-2, mmu-mir-6964, mmu-mir-6971, mmu-mir-744, mmu-mir-16-1, mmu-mir-6976, mmu-mir-3077, mmu-mir-7002, mmu-mir-30a, mmu-mir-6359, mmu-mir-344h-2, mmu-mir-3066, mmu-mir-5104, mmu-mir-6980, mmu-mir-877, mmu-mir-344c,
mmu-mir-6912, mmu-mir-1957a, mmu-mir-8107, mmu-mir-7015, mmu-mir-30e, mmu-mir-1192, mmu-mir-6965, mmu-mir-29b-2, mmu-mir-7053, mmu-mir-707, mmu-mir-7675, mmu-mir-874, mmu-mir-6400, mmu-mir-33, mmu-mir-7116, mmu-mir-7119, mmu-mir-7022, mmu-mir-6962, mmu-mir-709, mmu-mir-6942, mmu-mir-7647, mmu-mir-181b-1, mmu-mir-6905, mmu-mir-7025, mmu-mir-6541,
mmu-mir-15b, mmu-mir-568, mmu-mir-7225, mmu-mir-3569, mmu-mir-3064, mmu-mir-697, mmu-mir-7052, mmu-mir-3094, mmu-mir-344d-3, mmu-mir-6951, mmu-mir-5125, mmu-mir-6998, mmu-mir-7046, mmu-mir-344d-1, mmu-mir-872, mmu-mir-15a, mmu-mir-7a-1, mmu-mir-344-2, mmu-mir-3473d, mmu-mir-7219, mmu-mir-761, mmu-mir-6967-1, mmu-mir-375, mmu-mir-677, mmu-mir-5121,
mmu-mir-6371, mmu-mir-7670, mmu-mir-7668, mmu-mir-6943, mmu-mir-7028, mmu-mir-3084-2, mmu-mir-7082, mmu-mir-7026, mmu-mir-148b, mmu-mir-3098, mmu-mir-6933, mmu-mir-664, mmu-mir-7042, mmu-mir-1291, mmu-mir-1843b, mmu-mir-301a, mmu-mir-101b, mmu-mir-6969, mmu-mir-7016, mmu-mir-1960, mmu-mir-7081, mmu-mir-8098, mmu-mir-344h-1, mmu-mir-344b, mmu-mir-5622,
mmu-mir-692-1
